GO term: regulation of retrograde trans-synaptic signaling by endocanabinoid
Species: Gallus gallus
Database: Gene Ontology annotations
Description: Any process that modulates the frequency, rate or extent of retrograde trans-synaptic signaling by an endocannabinoid.
Identifier: GO:0099178
Parent terms: is a regulation of trans-synaptic signaling
Regulates: regulates retrograde trans-synaptic signaling by endocannabinoid
Aspect: biological process
Evidence codes: IEA electronic annotation

Genes annotated directly (2):
- PLCB1 (phospholipase C beta 1): involved in, IEA
- MGLL (monoglyceride lipase): involved in, IEA
